Organism: Homo sapiens
Source: Harmonizome dataset GO Cellular Component Annotations 2025
Set type: cellular component
Association: gene-cellular component associations from curated gene annotations
Measurement: association by literature curation

Genes (321):
ABCB6, ABCB9, ADRB1, ALS2, ANKFY1, ANKRD13B, ANKRD27, ANXA1, AOC3, AP1B1, AP1G1, AP1M1, AP1S1, AP1S2, AP1S3, AP3B1, AP3B2, AP3D1, AP3M1, AP3M2, AP3S1, AP3S2, AP4M1, APBB2, APOA1,
APOA2, APOA4, APOB, APOC2, APOC3, APOE, APP, APPL1, ARAP1, ARL8B, ASAH1, ATP11B, ATP13A3, ATP13A4, ATP6V0D1, ATP6V0D2, ATP7A, ATP9A, B2M, BACE1, BAIAP3, BLTP3B, BOK, C1D, CAV1,
CD207, CD22, CD274, CD4, CD8B, CDC50A, CFTR, CHMP1A, CLCN3, CLCN4, CLCN5, CLIP3, CLN3, CLN6, CLTCL1, CMTM6, CNTNAP2, COMMD1, CRYZL1, CTNS, CXCR4, DAGLA, DKK1, DNAJC13, DNER,
DOP1B, DTX3L, DYSF, ECE1, ECPAS, EEA1, EGFR, EHD1, EHD2, EHD3, EHD4, ENTR1, ENTREP1, EPHA3, EPHA4, EPHB1, F2R, F2RL1, F8A1, FCGR1A, FCMR, FERRY3, FIG4, FLOT1, FZD5,
GGA1, GGA2, GGA3, GPER1, GRIA1, HFE, HGS, HLA-A, HLA-B, HLA-C, HLA-E, HLA-F, HLA-G, HPS3, HPS5, HPS6, HSPD1, HYAL3, IFITM3, IGF2R, INPP5F, ITCH, KCNH1, KCNQ1, KDR,
KIAA0319, KIF16B, KIR2DL4, KREMEN2, LAMP3, LAMP5, LAPTM4B, LDLR, LDLRAD4, LDLRAP1, LIPG, LLGL1, LMTK2, LNPEP, LRP6, LTF, MAP2K1, MAP2K2, MAPK1, MAPK3, MAPKAP1, MARCHF1, MARCHF8, MELTF, MGRN1,
MICALL1, MLC1, MMGT1, MMP12, MON2, MTMR4, MVB12B, MYO1B, MYO5A, NAPEPLD, NEU3, NEURL1B, NEURL3, NF2, NME1, NOX1, NRP1, NSG1, NSG2, NTRK1, NTRK2, OCRL, OR51E2, OSBPL6, PARM1,
PCSK9, PDLIM4, PHB1, PHETA1, PHETA2, PI4K2A, PI4K2B, PICALM, PIKFYVE, PLA2G4B, PLA2G4E, PLD3, PLD4, PLEKHA3, PLEKHF1, PLEKHF2, PLEKHJ1, PLPP2, PMEPA1, PNKD, PPP1R21, PRDX3, PTPN1, PTPN23, RAB11FIP5,
RAB14, RAB17, RAB20, RAB21, RAB22A, RAB29, RAB31, RAB32, RAB38, RAB4A, RAB4B, RAB5A, RAB5B, RAB5C, RABEP1, RABGAP1L, RABGEF1, RAP1A, RAPGEF1, RBSN, RCSD1, RIN3, RPS6KC1, RUBCN, RUFY1,
RUSC1, SH3GL2, SIGLEC1, SLC11A2, SLC2A13, SLC30A10, SLC31A1, SLC35D3, SLC39A14, SLC5A1, SLC5A7, SLC6A4, SLC9A3, SLC9A7, SLC9A9, SNX1, SNX12, SNX13, SNX16, SNX17, SNX20, SNX21, SNX27, SNX3, SNX30,
SNX31, SNX4, SNX6, SNX7, SNX8, SORL1, SORT1, SPHK1, STEAP2, STX6, STX7, STX8, SYNDIG1, TBC1D16, TBC1D2B, TBC1D3I, TF, TGFBRAP1, TICAM1, TLR3, TLR9, TM9SF4, TMED7-TICAM2, TMEM108, TMEM127,
TMEM163, TMEM184A, TMEM230, TMEM63A, TMEM63B, TMEM9B, TOM1, TPCN1, TRAK1, TSG101, UBXN6, USP32, USP8, UVRAG, VAC14, VAMP8, VCAM1, VIPAS39, VPS11, VPS16, VPS26A, VPS26B, VPS28, VPS33A, VPS33B,
VPS35, VPS4A, VPS8, VTI1B, WASHC1, WASHC2A, WASHC2C, WASHC3, WASHC4, WASHC5, WDFY1, WDFY2, WDR81, WDR91, WIPF3, WLS, WNT3A, ZFYVE16, ZFYVE26, ZFYVE28, ZFYVE9

Set: early endosome
A membrane-bounded organelle that receives incoming material from primary endocytic vesicles that have been generated by clathrin-dependent and clathrin-independent endocytosis; vesicles fuse with the early endosome to deliver cargo for sorting into recycling or degradation pathways. (Gene Ontology, GO_0005769)
Link: http://amigo.geneontology.org/amigo/term/GO:0005769
